FZD7 (Homo sapiens): relations recorded in curated interaction databases

FZD7 interacts with ACP2 (BioGRID) [PMID 33961781]; ADCY1 (IntAct/BioGRID) [PMID 28298427]; ADGRE5 (BioGRID) [PMID 33961781]; ADGRG6 (BioGRID) [PMID 33961781]; AIG1 (IntAct/BioGRID) [PMID 28298427]; AQP9 (IntAct/BioGRID) [PMID 32296183]; ATP2A3 (BioGRID) [PMID 33961781]; ATP2B1 (BioGRID) [PMID 33961781]; ATP2B2 (IntAct/BioGRID) [PMID 28514442, 33961781]; ATP2B4 (BioGRID) [PMID 33961781]; BCL2L13 (IntAct/BioGRID) [PMID 32296183]; BRI3BP (BioGRID) [PMID 33961781]; CCDC88C (BioGRID) [PMID 26126266]; CERS2 (BioGRID) [PMID 33961781]; CLN8 (IntAct/BioGRID) [PMID 28298427]; CLPTM1 (IntAct/BioGRID) [PMID 28298427]; CREB1 (BioGRID) [PMID 33961781]; DLG1 (HPRD) [PMID 12067714]; DLG2 (HPRD) [PMID 12067714]; DLG4 (BioGRID/HPRD) [PMID 12067714]; DVL1 (BioGRID) [PMID 26126266]; EI24 (BioGRID) [PMID 33961781]; EPN1 (BioGRID) [PMID 25871009]; ERGIC1 (BioGRID) [PMID 33961781]; FFAR2 (IntAct/BioGRID) [PMID 32296183].
FZD7 interacts with FGFR4 (BioGRID) [PMID 33961781]; FZD2 (BioGRID) [PMID 33961781]; GNAI3 (BioGRID) [PMID 26126266]; GNAS (IntAct/BioGRID) [PMID 28298427]; GOLGA5 (BioGRID) [PMID 33961781]; HPCAL1 (IntAct/BioGRID) [PMID 32296183]; LAMP1 (IntAct/BioGRID) [PMID 28514442, 33961781]; LEUTX (IntAct/BioGRID) [PMID 32296183]; MAGI3 (HPRD) [PMID 15195140]; MGST1 (IntAct/BioGRID) [PMID 32296183]; MSMO1 (BioGRID) [PMID 33961781]; NCALD (IntAct/BioGRID) [PMID 32296183]; NCS1 (IntAct/BioGRID) [PMID 32296183]; NFXL1 (BioGRID) [PMID 33961781]; OR13J1 (BioGRID) [PMID 33961781]; OR1D4 (BioGRID) [PMID 33961781]; PDAP1 (IntAct/BioGRID) [PMID 28298427]; PRNP (IntAct/BioGRID) [PMID 28298427]; PSME3IP1 (IntAct/BioGRID) [PMID 28298427]; RSPO2 (BioGRID) [PMID 28600110]; SCGB1C1 (BioGRID) [PMID 33961781]; SDCBP (IntAct) [PMID 18256285]; SEZ6L2 (BioGRID) [PMID 33961781]; SGTA (IntAct/BioGRID) [PMID 32296183]; SGTB (IntAct/BioGRID) [PMID 32296183].
FZD7 interacts with SHARPIN (IntAct/BioGRID) [PMID 30561431]; SIGMAR1 (BioGRID) [PMID 33961781]; SLC30A4 (IntAct/BioGRID) [PMID 32296183]; SLC35B1 (IntAct/BioGRID) [PMID 28298427]; SLC39A2 (IntAct) [PMID 32296183]; SLC39A4 (IntAct/BioGRID) [PMID 28514442, 33961781]; SLC6A15 (IntAct) [PMID 32296183]; TM9SF1 (BioGRID) [PMID 33961781]; TM9SF4 (BioGRID) [PMID 33961781]; TMEM237 (IntAct/BioGRID) [PMID 32296183]; TMEM9 (BioGRID) [PMID 33961781]; TMEM9B (BioGRID) [PMID 33961781]; TNFAIP3 (IntAct/BioGRID) [PMID 30561431]; TOP3B (BioGRID) [PMID 35748872]; TRAF2 (IntAct/BioGRID) [PMID 30561431]; TRIM67 (BioGRID) [PMID 36215168]; TRIM68 (BioGRID) [PMID 33961781]; TTYH1 (BioGRID) [PMID 33961781]; UBQLN1 (IntAct/BioGRID/HPRD) [PMID 16189514, 31515488, 32296183]; UBQLN2 (IntAct/BioGRID) [PMID 32296183]; UBQLN4 (IntAct/BioGRID/HPRD) [PMID 16713569]; UPK1A (IntAct/BioGRID) [PMID 28514442]; VIRMA (BioGRID) [PMID 29507755]; VNN2 (IntAct/BioGRID) [PMID 28514442]; WNT3 (IntAct) [PMID 18313787, 21314951].
FZD7 interacts with ZACN (IntAct/BioGRID) [PMID 28514442]; ZNRF3 (BioGRID) [PMID 28600110].